# Positive Regulation of Muscle Cell Differentiation (GO:0051149)

Organism: Homo sapiens
Source: Enrichr library GO Biological Process 2026
Set type: genes annotated to a Gene Ontology biological process
Resource: http://www.geneontology.org/

Genes (19):
- CAMK1 (calcium/calmodulin dependent protein kinase I)
- LAMA1 (laminin subunit alpha 1)
- LAMA2 (laminin subunit alpha 2)
- LAMB1 (laminin subunit beta 1)
- LAMB2 (laminin subunit beta 2)
- LAMC1 (laminin subunit gamma 1)
- MAPK11 (mitogen-activated protein kinase 11)
- MAPK12 (mitogen-activated protein kinase 12)
- MAPK14 (mitogen-activated protein kinase 14)
- MESP1 (mesoderm posterior bHLH transcription factor 1)
- MYOCD (myocardin)
- MYOD1 (myogenic differentiation 1)
- NID1 (nidogen 1)
- NOTCH1 (notch receptor 1)
- NOTCH2 (notch receptor 2)
- NOTCH4 (notch receptor 4)
- NRG1 (neuregulin 1)
- OLFM2 (olfactomedin 2)
- RBM4 (RNA binding motif protein 4)
